stabilization of membrane potential
Canis lupus familiaris, Gene Ontology annotations

The accomplishment of a non-fluctuating membrane potential, the electric potential existing across any membrane arising from charges in the membrane itself and from the charges present in the media on either side of the membrane.

Identifier: GO:0030322
Parent terms: is a regulation of membrane potential
Aspect: biological process
Evidence codes: IEA electronic annotation

Genes annotated directly: involved in, IEA (15):
- KCNK1 (potassium two pore domain channel subfamily K member 1)
- KCNK5 (potassium two pore domain channel subfamily K member 5)
- KCNK4 (potassium two pore domain channel subfamily K member 4)
- KCNK12 (potassium two pore domain channel subfamily K member 12)
- KCNK6 (potassium two pore domain channel subfamily K member 6)
- CLCN2 (chloride voltage-gated channel 2)
- KCNK17 (potassium two pore domain channel subfamily K member 17)
- KCNK10 (potassium two pore domain channel subfamily K member 10)
- KCNK3 (potassium two pore domain channel subfamily K member 3)
- KCNK7 (potassium two pore domain channel subfamily K member 7)
- KCNK18 (potassium two pore domain channel subfamily K member 18)
- KCNK15 (potassium two pore domain channel subfamily K member 15)
- KCNK9 (potassium two pore domain channel subfamily K member 9)
- KCNK13 (potassium two pore domain channel subfamily K member 13)
- KCNK16 (potassium two pore domain channel subfamily K member 16)
